# melanosome

Organism: Sus scrofa
Source: Gene Ontology annotations
Aspect: cellular component
Evidence codes: IBA biological aspect of ancestor; IEA electronic annotation; ISS sequence or structural similarity

A tissue-specific, membrane-bounded cytoplasmic organelle within which melanin pigments are synthesized and stored. Melanosomes are synthesized in melanocyte cells.

Genes annotated directly (3):
- DCT (dopachrome tautomerase): is active in, IBA | located in, ISS; IEA
- RAB27A (RAB27A, member RAS oncogene family): is active in, IBA | located in, ISS; IEA
- RAB32 (RAB32, member RAS oncogene family): located in, IEA; ISS | is active in, IBA

Genes annotated directly: located in, IEA (40):
- MREG (melanoregulin)
- MYRIP (myosin VIIA and Rab interacting protein)
- CNP (2',3'-cyclic nucleotide 3' phosphodiesterase)
- CTNS (cystinosin, lysosomal cystine transporter)
- SGSM2 (small G protein signaling modulator 2)
- APOE (apolipoprotein E)
- MMP14 (matrix metallopeptidase 14)
- RAB9A (RAB9A, member RAS oncogene family)
- NCSTN (nicastrin)
- TYR (tyrosinase)
- SLC1A5 (solute carrier family 1 member 5)
- ANXA2 (annexin A2)
- MYO7A (myosin VIIA)
- HSP90AB1 (heat shock protein 90 alpha family class B member 1)
- SEC22B (SEC22 homolog B, vesicle trafficking protein)
- ITGB3 (integrin subunit beta 3)
- DNAJC5 (DnaJ heat shock protein family (Hsp40) member C5)
- SLC24A5 (solute carrier family 24 member 5)
- ATP6V1B2 (ATPase H+ transporting V1 subunit B2)
- LAMP1 (lysosomal associated membrane protein 1)
- PDCD6IP (programmed cell death 6 interacting protein)
- PDIA3 (protein disulfide isomerase family A member 3)
- RAB35 (RAB35, member RAS oncogene family)
- RAB5C (RAB5C, member RAS oncogene family)
- MFSD12 (major facilitator superfamily domain containing 12)
- ANXA6 (annexin A6)
- ERP29 (endoplasmic reticulum protein 29)
- ATP6V0A1 (ATPase H+ transporting V0 subunit a1)
- CAPG (capping actin protein, gelsolin like)
- RAB17 (RAB17, member RAS oncogene family)
- PPIB (peptidylprolyl isomerase B)
- SLC1A4 (solute carrier family 1 member 4)
- CTSD (cathepsin D)
- PDIA4 (protein disulfide isomerase family A member 4)
- CD63 (CD63 molecule)
- MYO5A (myosin VA)
- P4HB (prolyl 4-hydroxylase subunit beta)
- CALU (calumenin)
- MYH11 (myosin heavy chain 11)
- ANKRD27 (ankyrin repeat domain 27)

Genes annotated directly: is active in, IBA | located in, IEA (5):
MLANA, PMEL, TYRP1, RAB27B, RAB38

Genes annotated directly: located in, IEA; ISS (6):
TFRC, GANAB, HSP90AA1, HSP90B1, ATP1A1, ITGB1

Genes annotated directly: located in, ISS; IEA (7):
AHCY, RAB5A, RAB1A, CTSB, HSPA5, FLOT1, ATP6V1G2

Further genes annotated to more specific terms (11):
A0A286ZZS9, ABCB6, CANX, DTNBP1, F1SG22, GPNMB, OCA2, RAB7A, SLC45A2, TH, TPCN2

Identifier: GO:0042470
Parent terms: is a pigment granule
Child terms with annotated genes: melanosome membrane (18)
